# phosphatidylinositol 3-kinase complex, class III, type I (GO:0034271)

Organism: Rattus norvegicus
Source: miEAA, GO Annotations indirect mature

microRNAs (1):
rno-miR-30a-5p
